nephrotic syndrome type 1
Xenopus laevis, Alliance of Genome Resources disease annotations

A familial nephrotic syndrome characterized by prenatal onset of massive proteinuria followed by steroid resistant renal disease that has material basis in homozygous or compound heterozygous mutation in the NPHS1 gene on chromosome 19q13.

Identifier: DOID:0080390
Synonyms: congenital nephrosis 1, Finnish type; Congenital nephrotic syndrome 1; Congenital nephrotic syndrome, Finnish type; Finnish congenital nephrosis; Finnish congenital nephrotic syndrome; idiopathic nephrotic syndrome
Parent terms: is a autosomal recessive disease; is a familial nephrotic syndrome
Evidence codes: IEA electronic annotation

Associated genes (1):
- nphs1.S (NPHS1 nephrin S homeolog): implicated via orthology, IEA based on NPHS1 (Hsa)
